# neurofibromatosis-Noonan syndrome

Organism: Drosophila melanogaster
Source: Alliance of Genome Resources disease annotations
Evidence codes: IEA electronic annotation

A RASopathy characterized by neurofibromatosis and manifestations of Noonan syndrome including short stature, ptosis, midface hypoplasia, webbed neck, learning disabilities, and muscle weakness that has material basis in heterozygous mutation in NF1 on chromosome 17q11.2.

Associated genes (1):
- Nf1 (Neurofibromin 1): implicated via orthology, IEA based on NF1 (Hsa)

Identifier: DOID:0111683
Synonyms: neurofibromatosis type 1-Noonan syndrome; neurofibromatosis with Noonan phenotype; NFNS
Parent terms: is a autosomal dominant disease; is a RASopathy; is a Noonan syndrome; is a neurofibromatosis
